RELA (RELA proto-oncogene, NF-kB subunit)
Homo sapiens, ChEA3 tissue library, all tissues

Content: genes co-expressed with the factor in samples of this tissue

Co-expressed genes (300):
ZAN, SELE, CLCF1, KRT74, P2RX2, CALCB, SESN2, C1orf159, NFKB2, PARP1, BCORL1, EEF2, SLC12A7, COL11A2, AMOT, CD40, RPL4, BCOR, ICAM1, CSNK1E, RNF40, PRR14, PRPF8, SRCAP, ZNF768,
KDM5C, RPS2P46, NOP14, KHSRP, PRRC2A, YARS1, PIP5K1A, HSPB8, POLR2A, NFKB1, EEF1G, ATF4, HOXB9, ATXN2L, PVR, GNL1, FBRS, SLC7A1, FOXO4, GPR50, PTBP1, AKT1S1, NDOR1, NUP153, SETD1A,
PIK3R5, NFATC1, OR7E22P, HNRNPUL1, CHERP, BRD2, SSRP1, RELB, MAN2B1, GANAB, POM121, UPF1, RPS2, IRS4, MYBBP1A, B4GALNT1, LRRC59, CCDC9, SF3A1, SNRNP70, ARF1, SMG5, DAPK3, AP1B1, USP24,
SLC4A2, ACBD3, MCM7, WDTC1, TRRAP, SMC1A, KDM2B, ANKRD52, UBA1, RPS4X, NUP205, CDC25A, C1QTNF1, SMPD4, TTLL6, ARHGEF2, BAZ2A, DHX30, NPBWR1, ZNF777, FBXL19, TRIP10, IRAK1, U2AF2, GADD45B,
BAG6, CMTR1, SF1, PHRF1, SZRD1, ANAPC2, PYGL, NCAPD3, PI4KB, PRR12, EIF4G1, SUPT6H, MDC1, MOV10, HNRNPL, APH1A, PRCC, PYCR2, NUP210, GATAD2A, OSBP, SH3BP1, AP3D1, TNIP1, GRINA,
MYO7A, PRKCSH, STRN4, INTS1, NFKBIA, FOXM1, ELF4, TMEM63B, HOXC11, YBX3, RAVER1, CBS, RP6-24A23.6, SENP3, ZNF282, RPL29, SART1, PNPLA6, ZMYND15, TCOF1, NCR3LG1, NPLOC4, LMNB2, CABIN1, SBF1,
DHX37, DUS1L, MYO1C, USP19, SCYL1, INPPL1, HCFC1, ZNF598, SNRNP200, SRRM2, ILF3, ASXL1, CNOT3, OGFR, CHPF2, HIVEP2, SERBP1, REPIN1, SLC25A25, CDC37, SCAF1, PRPF19, CLASRP, MAML1, SEC61A1,
CLUH, FAM50A, MEN1, TBC1D10B, GTF3C1, ISY1-RAB43, TMEM259, PPP6R1, SYMPK, MAFG, HUWE1, REXO1, CHD4, WDR26, RPL8, GBF1, GALNT9, MID2, NGFR, MAZ, SUPT5H, NEURL4, FANCI, SBNO2, MINK1,
PTPN23, MCM3AP, TAOK2, SHMT2, DCAF15, UBQLN4, RAB35, EIF4H, GTPBP1, SF3A2, KDM1B, TAF15, FURIN, RANGAP1, MAPKAPK2, FOXP4, CPSF7, TRIM28, CDK16, RAB5C, ZDHHC5, SDE2, MED15, POM121C, CRTC2,
CCDC71, CLDN2, RPS2P5, DIAPH1, MOGS, GCN1, PRPS1, SRF, RPTOR, SPHK1, CCDC106, ZNF24, CARM1, HTT, HDLBP, MGAT1, PATL1, SMARCD2, KCNQ4, EIF5A, DOT1L, CHMP4B, CTDNEP1, KPNB1, DDX54,
DDB1, KIF7, PLEKHM2, ESPL1, MTA1, MTMR1, SCARF2, FLII, KHDRBS1, DNM2, CDC42EP1, IGF2BP1, BCL3, XAB2, CCT3, NELFB, EIF3C, NECTIN2, CSNK1G2, LONP1, DDX39B, MTA2, HDAC1, TAB2, PPP1R9B,
CLPTM1, GAA, PCNX3, KDM6B, GPR107, TFE3, ZNF865, FAM168B, STAT5A, PBX2, ULK1, GMEB2, FMC1-LUC7L2, STK40, NUP188, NOP9, IRX6, PIM3, STX5, PSME3, EPB41L2, HOXD13, POLD1, ARFGAP1, HIRA
